GO term: mRNA methyltransferase activity
Species: Mus musculus
Database: Gene Ontology annotations
Description: Catalysis of the transfer of a methyl group from S-adenosyl-L-methionine to a nucleoside residue in an mRNA molecule.
Identifier: GO:0008174
Parent terms: is a RNA methyltransferase activity; is a S-adenosylmethionine-dependent methyltransferase activity
Child terms with annotated genes: mRNA m(6)A methyltransferase activity (6); mRNA 5'-cap (guanine-N7-)-methyltransferase activity (1); mRNA (2'-O-methyladenosine-N6-)-methyltransferase activity (1); mRNA (adenine-N1-)-methyltransferase activity (1); mRNA (cytidine-5-)-methyltransferase activity (2); internal mRNA (guanine-N7-)-methyltransferase activity (1)
Aspect: molecular function
Evidence codes: IMP mutant phenotype; ISO sequence orthology

Genes annotated directly (1):
- Mettl8 (methyltransferase 8, methylcytidine): enables, IMP PMID:28655767; ISO

Further genes annotated to more specific terms (12):
- Rnmt (RNA (guanine-7-) methyltransferase)
- Mettl16 (methyltransferase 16, N6-methyladenosine)
- Trmt61a (tRNA methyltransferase 61A)
- Mettl1 (methyltransferase 1, tRNA methylguanosine)
- Nsun2 (NOL1/NOP2/Sun domain family member 2)
- Tmt1a3 (thiol methyltransferase 1A3)
- Tmt1a (thiol methyltransferase 1A1)
- Nsun4 (NOL1/NOP2/Sun domain family, member 4)
- Hpd (4-hydroxyphenylpyruvic acid dioxygenase)
- Pcif1 (phosphorylated CTD interacting factor 1)
- Mettl3 (methyltransferase 3, N6-adenosine-methyltransferase complex catalytic subunit)
- Mettl14 (methyltransferase 14, N6-adenosine-methyltransferase subunit)
